MP_ABNORMAL_NERVE_CONDUCTION
Mus musculus, MSigDB 2026.2.Mm, Mammalian Phenotype Ontology

anomaly in the act of transmitting electricity along a single nerve

Exact source: MP:0005403

Members (59):
Prx Lrsam1 Shc1 Ugt8a Ighmbp2 Etv1 Lepr Plec Plp1 Nrg1 Fgd4 Septin8 Lep Stmn1 Ebf2 Fig4 Cox6a1 Lpin1 Gbx1 Dhtkd1 Pmp2 Ccr10 Parp10 Ermn Gars1
Egr2 Parl Canx Slc5a3 Nrcam Mpz Gmppa Cacnb4 Sh3tc2 Nalcn Erbin Cd86 Mtmr2 Nfasc Abcd1 Tnr Phyh Lama2 Clcn2 Scn8a Gdap1 Nkx6-2 Ndrg1 Mbp Cfap276
Morc2a Map1b Slc12a6 Gjb1 Slc1a6 Sbf2 Cntnap1 Gnpat Pmp22
